lemon-shaped cell
Schizosaccharomyces pombe, PomBase single-locus phenotype annotations

A cell morphology phenotype observed in the vegetative growth phase of the life cycle in which a single cell grows in the form of a lemon. A lemon shape is defined mathematically as having a quadric surface in three dimensions obtained by rotating less than half of a circular arc about an axis passing through the endpoints of the arc.

Identifier: FYPO:0000224
Synonyms: cell morphology, lemon shaped; lemon-shaped cell during vegetative growth; lemon-shaped vegetative cell
Parent terms: is a abnormal vegetative cell shape
Child terms with annotated genes: inviable lemon-shaped cell (5); viable lemon-shaped cell (2)

Genes whose perturbation gives this phenotype (14):
- och1 (Golgi alpha-1,6-mannosyltransferase Och1): och1delta (deletion, Substance quantification) PMID:19202278
- sec3 (exocyst complex subunit Sec3): sec3-916 (amino_acid_mutation, Not assayed or wild type, microscopy) PMID:22891673
- rho1 (Rho family GTPase Rho1): rho1-G15V (amino_acid_mutation, Overexpression, microscopy) PMID:8887550
- trz2 (3'-tRNA-processing endonuclease Trz2): trz2+ (wild_type, Overexpression, microscopy) PMID:21208191
- tip1 (CLIP170 family protein Tip1): tip1+ (wild_type, Overexpression, microscopy) PMID:11007487
- sog2 (leucine-rich repeat protein Sog2): sog2-delta1 (partial_amino_acid_deletion, Not assayed or wild type, microscopy) PMID:23649273
- kin1 (MARK/PAR-1 kinase Kin1): kin1delta (deletion, microscopy) PMID:29249658
- for3 (formin For3): for3delta (deletion, cell growth assay) PMID:11696322
- end4 (clathrin adaptor End4): end4delta (deletion, microscopy) PMID:15827087; end4delta (deletion, microscopy) PMID:15300681
- krp1 (kexin): krp1-F425S (amino_acid_mutation, Not assayed or wild type, cell growth assay) PMID:10931354
- bgs4 (cell wall and secondary septum 1,6 branched 1,3-beta-glucan synthase catalytic subunit Bgs4): pbr1-8 (amino_acid_mutation, Not assayed or wild type, microscopy) PMID:21115488
- bgs1 (primary septum and spore wall linear 1,3-beta-glucan synthase catalytic subunit Bgs1): cps1-12 (unknown, microscopy) PMID:9401022
- gms1 (Golgi UDP-galactose transmembrane transporter Gms1): gms1delta (deletion, Substance quantification) PMID:19202278
- mac1 (protein Mac1): mac1+ (wild_type, Overexpression, microscopy) PMID:12206652

Further genes annotated to more specific terms (4):
mor2, pmr1, pob1, vrg4
